leukocyte migration
Danio rerio, FishEnrichr library Phenotype GeneRIF

Set type: genes linked to the term through PubMed papers that mention both

Genes (10):
- cxcl8b.1 (C-X-C motif chemokine ligand 8b, tandem duplicate 1)
- cxcr2 (C-X-C motif chemokine receptor 2)
- dre-mir-722 (microRNA 722)
- gnb1a (G protein subunit beta 1a)
- nr4a2b (nuclear receptor subfamily 4, group A, member 2b)
- nr4a3 (nuclear receptor subfamily 4, group A, member 3)
- per1b (period circadian clock 1b)
- per2 (period circadian clock 2)
- rac2 (Rac family small GTPase 2)
- trim9 (tripartite motif containing 9)
